# negative regulation of glutamate receptor signaling pathway

Organism: Canis lupus familiaris
Source: Gene Ontology annotations
Aspect: biological process
Evidence codes: IEA electronic annotation

Any process that stops, prevents or reduces the frequency, rate or extent of glutamate receptor signaling pathway.

Genes annotated directly (1):
- EPHB2 (EPH receptor B2): involved in, IEA

Identifier: GO:1900450
Synonyms: down regulation of glutamate receptor signaling pathway; down regulation of glutamate signaling pathway; down regulation of glutamate signalling pathway; down-regulation of glutamate receptor signaling pathway; down-regulation of glutamate signaling pathway; down-regulation of glutamate signalling pathway
Parent terms: is a negative regulation of signal transduction; is a regulation of glutamate receptor signaling pathway
Regulates: negatively regulates glutamate receptor signaling pathway
